Osteofibrous Dysplasia
Homo sapiens, Enrichr library DisGeNET

Set type: genes associated with a disease
Resource: https://www.disgenet.org

Genes (17):
CPAP, MET, HTR2C, CSF1, DRD3, S100B, DLEU7, TMEM216, C2CD3, OFD1, NF1, TCTN3, B3GAT1, GNAS, TMEM107, BGLAP, CPLANE1
